# psoriasis 15

Organism: Homo sapiens
Source: Alliance of Genome Resources disease annotations
Evidence codes: IAGP association of genotype and phenotype

A psoriasis characterized by pustular psoriasis that has material basis in heterozygous mutation in the AP1S3 gene on chromosome 2q36.1.

Associated genes (1):
- AP1S3 (adaptor related protein complex 1 subunit sigma 3): implicated, IAGP

Identifier: DOID:0111281
Synonyms: AP1S3-RELATED CONDITION; PSORS15
Parent terms: is a psoriasis
